# gmeb-1 (SAND domain-containing protein)

Organism: Caenorhabditis elegans
Source: ChIP-Atlas target genes
Method: ChIP-seq peaks within 1 kb of the transcription start site, averaged over public experiments; at most 1,000 genes are listed

Genes ranked by mean peak score (1000):
rpl-35, F59A6.11, eelo-2, cdc-48.1, ttc-7, ddp-1, ska-3, rps-12, rbd-1, T23F6.3, tra-3, dld-1, nspg-9, cox-5A, eif-3.C, Y94H6A.3, vps-22, C27F2.9, pafo-1, Y39B6A.43, fbxa-90, efl-1, Y53F4B.9, Y53F4B.11, dnj-9,
haf-3, F57A10.2, smr-1, lam-1, W03F8.4, sec-61.G, F32D8.7, F32D8.13, set-21, rpl-7A, rpl-3, dnsn-1, C24H12.4, hpr-17, F32A11.1, W09C5.12, tomm-20, C55A6.7, C55A6.11, hrpu-2, phm-2, mig-5, cct-1, Y45G12C.16, C13B7.6,
dbt-1, tba-2, C47B2.2, C06A1.6, npp-19, smu-1, mes-2, egg-5, ego-2, Y53H1C.3, rpb-11, W01G7.4, wdr-46, tag-281, tag-280, rab-18, par-2, kbp-4, vig-1, top-2, npp-3, syf-3, fipr-17, Y48A6B.3, orc-5,
cyb-1, rps-15A, polh-1, wrt-5, pcn-1, eef-2, clsp-1, F48A11.4, lrpr-1, ZK795.3, ZK795.2, srpa-68, srh-16, rpl-18A, cyc-2.1, Y17G9B.5, ZK1248.17, H41C03.3, T07F10.3, cmtr-1, W02H5.2, W02H5.19, W02H5.11, pdhk-2, gcn-1,
rps-19, hsr-9, elb-1, Y41C4A.9, Y41C4A.11, rpl-12, lin-54, fbxl-2, eif-3.B, citk-1, mrpl-28, nra-2, lin-53, mrpl-47, F53A3.7, rde-2, pfd-6, exos-1, pash-1, hyls-1, hpo-9, Y55F3BR.1, ima-2, E01B7.2, C06H5.8,
spas-1, rpl-15, K11H12.8, K11H12.1, cct-8, Y55F3AR.2, rsl-24D1, tim-1, Y75B8A.23, ttc-37, gpap-1, scpr-1, F13A7.14, iff-2, F54C9.14, F40E3.3, rsp-4, ndx-6, H35B03.2, rps-20, ekl-4, C34C12.8, tbck-1, fbxb-88, rfc-4,
eef-1A.1, sri-5, rsr-1, mog-4, T10B5.3, T26E3.4, T10E9.8, T10E9.2, slr-2, Y59A8B.12, sti-1, lin-9, cyn-10, vps-4, mrt-2, imb-3, ZK418.5, Y66D12A.10, let-858, daf-15, nssp-45, rbg-2, T22C1.12, trm-2A, fmo-5,
set-16, drr-2, Y53C12A.6, nduf-11, mrps-16, ilcr-2, F56A8.3, ins-39, ufd-3, C05C10.5, ZK829.7, ins-13, cav-2, micu-3, umps-1, wip-1, sly-1, sip-1, larp-1, tasp-1, rnf-113, fbxb-58, K01G5.10, fan-1, M70.5,
rft-2, hex-3, fbxb-85, tmie-1, rnf-1, ints-1, F13H8.2, rps-3A, ifet-1, phb-2, lep-2, zip-4, nol-58, rom-4, cnk-1, mrpl-55, eef-1G, ctf-4, C49A9.10, sec-24.1, spot-1, B0361.11, klp-18, cogc-2, snrp-3,
gcn-2, Y81G3A.1, misc-1, B0432.10, Y105E8A.14, smg-8, hat-1, M03C11.3, let-630, hcp-6, Y41E3.1, T27A8.7, F26G1.15, F26G1.1, ric-19, pmlr-1, C32E8.4, H14E04.2, F54D10.5, mtm-9, mppb-1, fem-3, Y17G7B.18, wht-3, har-1,
icd-2, spn-4, spe-39, hsp-60, Y22D7AL.10, exos-2, tag-340, nhl-2, wapl-1, htz-1, romo-1, cmtr-2, lpd-3, ges-1, hrpa-1, mif-3, F13G3.10, vars-1, puf-9, atat-2, W04B5.5, W04B5.3, mcm-4, Y39G10AR.32, kle-2,
C29E4.12, enee-1, fust-1, ntl-11, gex-3, npp-22, vps-39, ubc-7, rpl-22, ify-1, simr-1, dhhc-4, ZK757.1, C06A5.3, rpn-11, K07D4.2, Y65A5A.2, Y73B6BL.29, spcs-3, K12H4.5, K12H4.3, szy-20, C18E9.5, ppm-1.A, isy-1,
pbs-1, K08D12.3, wwp-1, cyn-3, zwl-1, dot-1.1, marb-1, F35G2.3, eas-1, pptr-2, gmps-1, cap-2, rpl-41.2, rpl-41.1, gnrr-1, rpl-37A, bop-1, Y75B8A.7, unc-119, wshc-4, Y54G11A.2, cest-5.1, C01B10.9, F40F8.11, sco-1,
C01F1.6, rcat-1, rps-15, F36A2.9, mcm-7, hpo-18, figl-1, cgh-1, C07H6.9, sap-140, abhd-11.2, nsph-1.2, usip-1, srd-4, cyn-1, C45G9.2, C45G9.11, pqn-80, nol-6, eef-1B.1, aco-2, Y51H7C.3, rpl-5, col-38, pqbp-1.1,
K12H4.6, spg-7, emb-5, acy-1, ttb-1, mdh-2, F20H11.4, sut-6, B0511.19, C03H5.5, C03H5.3, ruvb-2, T22D1.18, sas-4, F53F8.6, F53F8.5, F10E9.11, F10E9.10, rps-28, Y41D4B.4, pole-1, strm-1, rbc-2, cic-1, ndua-8,
Y54F10AM.15, rpa-2, mdf-2, nduv-3, cbp-1, pfd-5, exos-9, Y25C1A.8, H05C05.2, lem-3, efr-3, K07A1.17, tag-65, ccz-1, F36A2.7, cox-10, Y38E10A.33, Y38E10A.24, tre-1, dad-1, pqn-51, mdt-19, apb-1, K11D12.14, unc-45,
snr-6, Y49E10.16, Y59C2A.2, C33C12.10, his-37, C50F4.6, lpd-6, dscc-1, pir-2, sqd-1, agt-2, F09E5.3, eel-1, mrpl-44, mccc-2, sec-12, K02B12.2, cpn-3, nlp-4, F59C6.18, lem-4, Y55F3BR.11, utp-20, syf-2, K04G7.1,
Y71H2AM.3, acl-6, F08F3.8, prp-19, emb-1, K10D2.5, rcor-1, hsp-90, C47E8.4, C47E8.11, cdc-6, acin-1, K08F11.1, pola-1, Y47D3A.1, swsn-3, thoc-5, bag-1, F38A1.8, ndk-1, K02F3.2, cert-1, nrde-2, atad-3, mrps-7,
Y57G11C.3, lnkn-1, cdl-1, famh-136, snf-6, slc-36.4, mtg-1, npp-5, mys-1, VC5.2, F07A11.4, ztf-7, plrg-1, sop-3, rml-4, rha-2, npp-23, wdr-12, mff-2, isw-1, taf-6.2, Y37E11AL.3, rps-4, Y43B11AR.3, set-2,
pcmd-1, dhhc-7, mog-3, pig-1, btb-4, bath-5, F59H6.14, Y53C12A.3, supr-1, dnj-28, F22E5.9, F22E5.21, rpl-11.2, chk-1, set-26, tsr-2, sas-5, piit-1, gtbp-1, glt-3, K08F4.3, F19B10.1, sars-2, W03B1.9, abcf-2,
T27E9.2, stip-1, C07E3.9, spcs-2, mrg-1, cct-6, btf-1, alh-9, rmif-2, Y104H12D.2, lig-4, epg-9, akap-17A, clk-2, C07H6.2, prx-19, gmn-1, Y75B8A.19, Y75B8A.18, mrpl-58, F01F1.3, F01F1.15, F01F1.11, pabp-2, marc-3,
vps-72, C17E4.11, sup-35, Y48A6C.4, ntl-2.1, pfd-1, F01G4.6, nhr-47, dnj-19, F54C9.9, C14A11.9, rps-23, dpm-3, zhit-1, rec-1, pif-1, clu-1, prp-40, trpp-10, slc-25A32, gei-14, Y71G12A.4, T24D8.6, rsp-2, rsp-1,
dock-11, F22G12.4, nep-26, mdt-22, clpp-1, F02E9.3, F02E9.1, egl-30, C53H9.4, swp-1, rpl-23, serp-1.1, npp-12, T23H2.3, nefr-1, sep-1, rps-16, mut-15, fib-1, Y46E12BL.2, pph-4.2, ciao-2B, hrpu-1, pfs-2, malt-1,
ceh-38, agl-1, usp28, F07H5.13, cku-80, R07E5.7, metl-17, F32A7.8, frm-5.2, mcrs-1, atp-1, pinn-1, lsm-5, hst-2, tipn-1, F23C8.8, Y73B3A.4, skih-2, pde-12, F01G4.4, attf-2, F09G2.2, ints-8, cpt-2, C08F8.9,
Y62F5A.12, mev-1, ced-9, T07C4.12, sod-1, F10E9.7, F10E9.5, F10E9.4, trap-3, sec-61.B, rcq-5, his-69, gldr-2, cwc-15, spd-1, Y34D9A.3, wbp-4, F56G4.6, set-18, wve-1, R06C1.4, exo-1, cup-14, ndub-8, spig-16,
F44E2.9, F44E2.8, F21D5.7, F21D5.6, rpn-3, hsp-110, usp-4, pkhm-2, snr-2, W08E3.4, ahcy-1, dph-2, C09G5.7, dhs-1, pri-2, W02D9.2, pcaf-1, rpl-31, allo-1, sac-2, R102.11, C30F12.2, sluh-7, srr-10, slrp-1,
clic-1, mek-5, C37A2.8, F28C1.1, C54D10.10, sws-1, mrps-35, mcm-2, mai-2, dnj-10, tif-1A, rme-4, mafr-1, set-4, prp-8, bath-42, atx-3, F28F8.9, E03H4.8, rab-7, mex-1, W03C9.5, nbet-1, Y59E9AL.36, hrpk-1,
sld-2, larp-5, ceh-92, Y66D12A.6, rpl-23A.2, mif-4, ipla-6, C34B7.1, mans-3, aipl-1, wrm-1, Y105C5A.1, hel-1, cdc-73, C26D10.4, B0205.9, cye-1, fdx-2, Y73F8A.26, mrpl-45, Y119D3B.12, rpsa-1, rbg-3, B0393.8, ubq-2,
rpb-8, rars-1, ppfr-2, frg-1, ZK1010.2, D2092.10, B0511.11, mesp-1, acdh-13, Y87G2A.18, Y87G2A.1, rbm-25, W04D2.4, T28H10.1, sel-9, W02D7.6, ubql-1, pdi-3, dao-5, F44E7.4, dnj-13, F54D5.9, vha-16, rsa-2, let-391,
eef-1B.2, klp-6, fbxa-83, rbm-28, gbas-1, bmy-1, F09E5.11, patr-1, dna-2, trr-1, ppm-1.D, Y54F10BM.13, C47D12.2, F53H1.4, ddx-46, W04A8.2, W04A8.1, ubc-18, R01H2.8, rsa-1, clec-87, nprt-1, kup-1, pold-1, hmgs-1,
F25B4.4, chmp-7, T24B8.7, K07B1.7, ran-5, R12C12.6, smgl-2, Y37E11AM.2, ife-3, B0348.10, rpl-38, F08G2.5, sqv-6, Y50D4C.6, teg-1, mcm-10, cox-6B, nduc-2, Y71H2AM.20, Y105C5A.1272, Y105C5A.1268, spr-2, pcyt-2.1, slmp-1, usp-39,
nep-18, mekk-3, air-2, B0207.6, hira-1, ubxn-2, W02D3.4, W02D3.13, unc-59, W09C5.1, ari-1.4, fbxc-23, csc-1, sna-2, T13F2.6, spin-4, rsp-3, aakg-5, prcc-1, pph-4.1, Y75B8A.31, C39E9.12, pigm-1, B0491.6, penr-1,
thoc-7, rpl-29, B0513.4, F17E5.2, ssup-72, scc-1, rpn-5, F09E5.8, czw-1, F20D12.12, clh-5, T24H10.1, C27C12.4, C27C12.1, vps-28, sec-15, rpb-7, Y54E10BR.2, C28G1.2, rps-10, tmem-39, brc-1, acs-19, crh-1, hcp-1,
plp-1, phip-1, cids-2, F45E4.6, nduf-2.2, dlc-1, atx-2, pole-3, F02C12.3, ecps-1, tost-1, rde-8, arx-6, ZC477.3, glel-1, pifk-1A, sftb-1, R10E4.1, rpl-6, atp-2, C34E10.12, C34E10.10, coa-3, F35D11.4, spat-2,
mecr-2, lin-36, spd-5, npp-6, div-1, cor-1, nasp-2, C50B6.3, ucr-2.2, melo-2, orc-1, dhs-11, pqn-21, hsp-3, C15H9.5, rpt-1, B0546.4, rps-24, mec-6, epg-7, cdk-5, hrpf-2, bli-6, vps-33.1, sdz-1,
rpl-28, mrpl-49, zfyv-19, vdac-1, nhr-142, R05G6.5, F44E7.9, ndab-2, sys-1, rpl-36A, nuo-1, nbs-1, C09H10.4, fcd-2, unc-85, pus-1, ctps-1, rpl-37.1, thum-1, nurf-1, kbp-3, ptpn-22, klp-13, rgr-1, gpr-2,
K11D2.4, spe-15, mfsd-13.1, imb-1, rpt-2, aps-1, R02F2.7, R02F2.4, rpb-3, pas-4, cdgs-1, snr-4, metl-1, ngat-1, samt-1, manf-1, tin-9.2, rfc-1, pmp-3, exos-4.1, dli-1, acl-2, rsp-6, mrck-1, C33H5.13,
spk-1, rheb-1, cpf-2, B0464.9, vps-37, sar-1, cept-2, crt-1, mdt-6, Y57E12AL.6, Y57E12AL.1, rif-1.1, F11E6.10, mpz-5, mask-1, tmem-138, pch-2, edc-4, F26F2.7, C26H9A.3, san-1, ZC328.5, Y62E10A.3, sec-3, unc-61,
lron-10, hpr-9, F16B12.6, Y80D4G.2, Y48C3A.20, ced-5, F01D4.5, tba-1, nuo-2, mics-1, lpd-9, erh-1, cox-5B, T10E9.14, tbc-14, sas-6, Y45F10D.7, pqn-59, ldp-1, tag-77, mes-6, cks-1, C37A5.7, C09G4.4, tub-2,
Y71G12A.5, mrpl-12, iff-1, Y39A1A.22, Y39A1A.21, Y39A1A.20, rps-21, T26A8.4, pdtf-1, vps-32.1, icd-1, C56C10.7, F02E9.5, nol-56, syx-5, fau-1, rpl-39, F55A11.1, C26F1.3, rps-5, F55F8.3, pod-2, W09B6.4, T26G10.1, uggt-1
